Transcription factor: HDAC2 (histone deacetylase 2) (part 1 of 5)
Species: Homo sapiens
Database: TFLink, small- and large-scale evidence

Targets (15703):
ZSCAN2, RAD51, IHO1, MAMLD1, L2HGDH, YBX2, NOMO3, ZNG1C, NFKB2, OSR1, NFIC, CHDH, CALD1, BCAR3, ADCY3, AUNIP, SLIT1, COA6, USP31, DCAF6, SLC5A6, POLR1A, BARX1, NIT2, FIGLA,
BTBD7, CNTN5, CHI3L2, FABP5, EPAS1, SLAIN2, SLC25A27, ARSK, SIAH1, SLC25A15, VKORC1L1, CDKN1C, PRLR, NMRAL1, NFAT5, SMIM8, IL7R, PPEF1, NUDT17, ERCC6L2, MUTYH, MAD2L1BP, ZNF74, TFDP1, ZNF606,
WARS1, C5, TSPAN9, LITAF, GCN1, CAMKV, VCPKMT, ZNF607, UNC80, DNAJB1, CTNNA1, TUSC1, LCTL, NSDHL, CCDC3, RPS8, GALR3, ACAP2, COL22A1, LY9, ACSM1, TCEANC2, CRH, ACE2, EXOC6,
C2CD3, CA1, ACE, EID2, CD48, VXN, MAST4, RSPH1, TGM2, EGLN1, CSPG4, UBE2C, FAM227A, STING1, NDUFAF4, ZBED10P, ECHDC1, LIF, NR2C2AP, TTC21A, ZNF354C, RIC8A, TRMT1, BICRA, BARHL2,
SNX11, ADAM9, TMEM79, DNLZ, SHLD3, WIPF3, RAD23B, RAB35, TMEM33, ORC2, JCAD, VWA2, STARD3NL, POLR2B, MANBA, PGBD2, RGS22, TEX14, C19orf81, CLK2, SCYL1, TM7SF3, TTC14, ART5, TMEM117,
UBE2E1, GALNT17, CUL2, NDUFV1, IRF3, BBS12, GJC1, SNX5, DDX3X, RND2, VSIG10L, H2BC17, TMEM14C, FSTL3, ATAD3A, TIGD3, ADGRB1, HOXD12, NDOR1, FAM186A, INTS7, ANXA7, NAP1L2, PAM, SLC35D2,
FSD1, EIF5A, FBN1, GXYLT2, SYS1-DBNDD2, RNF182, SLC6A9, NSD1, PMP22, KCTD10, UBE2K, CACNA1A, IPO7, AIMP2, NPY5R, IFT172, PAX7, BMF, HDHD5, ZDHHC13, RNF207, TLCD4-RWDD3, HSPBP1, CC2D2A, ECE2,
NDUFB5, KMT5C, PPP3R1, NUP188, TNIP1, TRIM69, CA5A, CBX4, DHX15, ZBTB8B, ARHGAP1, GRIK5, CIMIP4, PREX2, DDX6, STX17, NABP2, CELSR3, SERGEF, COA5, VSIG8, CEPT1, RCAN3, ANKRD13D, ORMDL2,
POLR3D, ECT2, MTCL1, CPLX3, CREBRF, TIRAP, TMEM187, LRATD2, MEGF9, ELP5, NR3C1, IL15, CDK16, KLHL4, HMGN2, GPATCH2, ZNF541, BEND6, TSGA10IP, CLPP, TMEM150B, THEM6, HILPDA, PRR14L, TRAV6,
KAT6B, KHNYN, AIMP1, ST18, ZGPAT, MTHFD1, CCDC86, C1QL4, VSTM5, SLC36A1, TRPM4, PINLYP, EFNB1, YIPF7, ODAM, SLC26A4, ACVR1B, SLC29A2, DMTN, MDH1B, SPINT2, ITGAV, PDPR, NFYC, POMT2,
ARHGEF4, ZNF304, EDEM2, ADAMTS5, MSH5, KTI12, EIF2AK3, ZNF701, CCZ1B, CPSF3, CNTN2, ZNF853, TRAJ7, TOPBP1, EEF1A1, TMED10, PHACTR2, NIP7, L3MBTL2, QRICH1, NDUFA6, KIFC1, HTR4, POLN, CIT,
KCNH3, PLPPR5, CTBP2, PTCD2, KMT5A, TMEM163, ZBTB49, RANGAP1, MAML2, BPNT2, CHRNE, PHC1, ARMC9, ARMH4, NCKAP5L, SOCS4, PDE6G, HES3, KNG1, WASF3, MED21, NARS2, RAB2A, CCAR2, CHKB,
PTPRZ1, HOXB3, NDUFB11, TRIM5, PDK2, ZNF12, THOC7, MAPK10, PPP1R10, MED14, RNF145, LRRC57, ZNF432, KCTD12, CACNG2, PSMD7, TXNDC11, ZNF480, SLITRK4, MTARC2, SLC29A3, SLC38A8, CEP295, MST1R, ZIK1,
BEST4, ZNF551, C11orf65, LYPLA1, MAN1A1, ZFAND2B, SMAP1, RAD51D, SCN2A, LTBP2, GPC5, STAMBP, CALCA, S100A1, THBS3, TGFB1, GHRHR, DMRT2, GRHL2, ERMP1, ENDOV, UGT2B4, FASTKD1, ZNF641, VAMP4,
TNP2, CPHXL, GMPR2, DRG1, TGFBRAP1, ABCC10, ENO1, IFITM2, ZAR1L, SMIM1, NT5C, SLC6A19, ARHGAP29, CFAP276, PREB, FKBPL, NID2, VPS72, LRRN1, ADCY10, ADA, WFS1, PDS5B, SDK1, DMTF1,
PARD3, NPDC1, SSBP4, FEZ1, SLCO1A2, SLC4A1AP, PCDHGA11, UPP2, OASL, CIDEC, PFAS, GINS2, CTXN2, VIRMA, RNF146, RARS1, TAF7L, OLR1, DPP9, APOC1, SAMD13, TRPC4, ANKRD37, NAAA, DDX55,
IFT57, RIPOR3, ESD, TICAM2, NFATC3, CCDC107, SPATA22, PQBP1, LRRC40, HACD2, MAT1A, CCHCR1, ZNF417, PIANP, NIBAN2, SMAD4, CD81, ALDH4A1, CYP4X1, TBC1D10B, LMNB1, TMPRSS3, BRI3BP, SEPTIN8, RFX8,
PCGF2, CD2AP, DEUP1, ASDURF, ATP8A2, TM9SF2, LRP6, TRIM21, DUS2, SAMSN1, LY6G6E, RPAIN, FAM78A, SLC6A4, EPB42, TADA2B, RMDN2, EFNB3, ZNF683, NDUFAF2, TXK, CASP9, TMEM65, SIGLECL1, FYTTD1,
NDUFB6, CRLS1, SELENOV, DOK6, TNFRSF10B, STON2, F2, PPIL6, TMPRSS5, MTPAP, ADRA1A, SEMA3A, NAT9, STOM, MAML1, DDX20, HAS2, RAB3C, KIF11, NKRF, DOK5, TOMM40, CNN1, ATOH1, KRT86,
IARS2, DIRAS2, PODXL, WNK3, CSRP1, NHLRC2, TJP2, AGPAT1, TOMM5, POC5, ABCC3, LATS2, TMEM63B, PRKACA, ZSCAN5A, RPUSD2, CMAS, ARHGEF2, GYPB, ITPRIPL1, ANXA3, UBE2F-SCLY, AMD1, CHGA, GPR21,
NR2E1, IGFLR1, TMEM184C, SMARCA4, EDRF1, HDGFL2, C12orf60, RXRA, IGLV3-21, KAZALD1, CYB5D1, CTTN, RMP64, SNRPA1, TMEM254, HHAT, IDH3A, ETNK2, ZNF875, MSMO1, GHDC, C15orf40, EPCIP, CLDND1, UBL3,
SLC18B1, VAV1, EPHB3, MORN2, NR0B2, PARP3, ADGRE2, LYN, CYP51A1, CTDSPL, CHMP2A, SLC1A3, GPR146, GAB1, SLC12A7, DNAAF8, SLC9A6, C5AR1, HTT, CCDC8, DPH1, PRRT1, TGFBR3, POLR3C, PLA2G1B,
CPN2, TAOK2, FN1, SPSB1, AK1, SACK1E, ZNF740, ACSF2, SALL4, DEF6, JAK2, ZNF280A, PCBP1, BORCS5, SYT10, TIAL1, GAS2L3, CENPX, ATP2A2, CHURC1-FNTB, DHFR, SEPTIN7, SLC19A4P, ZMYND11, DNAH10,
RBAK-RBAKDN, PLAC9, ZCCHC18, KRT10, ING1, OLFML3, MAGIX, ELL3, PLPPR3, APOBEC3F, ZNF585A, NOAZFP, ING4, SIVA1, NAT10, XRCC6, TMEM129, CEP131, ZNF473, C6orf141, CYP7B1, OSM, CENPP, IVNS1ABP, ABCE1,
STPG1, NR1D2, LTBP3, ATXN7L3B, KCNIP1, KCNN2, ACER3, PSPN, ARHGAP26, KIF15, VPS41, ARL6IP1, TCF4, ASPSCR1, TWSG1, ECHDC2, REV1, SDE2, SCFD1, ACTR2, SNCB, C5orf47, CDH20, ABHD14B, TBCA,
KCNA1, C10orf105, CDC16, AMIGO2, MACROD2, BAZ2A, NPB, PKP4, NLGN1, GTF3C4, TBC1D9B, SLC16A3, ARMC1, TRAF1, TRMO, NLGN2, PCGF3, IPO11, HMOX2, SLAIN1, TANC1, RASL12, TMEM106B, PEAK3, TIFA,
ZSWIM6, CDK5, FLI1, MGAT3, CREBL2, DIPK1B, UROS, GBP4, VCF1, PRPH, MARCHF2, USP28, RNASET2, OXT, CNTN4, SRRD, PLA2G2E, SPATA13, GALC, TEFM, ASF1A, ATP2B4, ALDH2, C19orf38, NRG4,
NDUFS5, DNAJC19, APOBR, C5orf34, IL27, LAMP5, MRPL47, RIPK2, MTCH1, THRAP3, MAPK1IP1L, SLC27A2, SNX16, GORAB, TACC1, PRKX, NSUN4, KIAA1549L, DEMA1, TRNT1, CRHR2, ZNF442, ATXN1L, SFRP1, KIF6,
C2orf80, CD80, PITPNA, ENPP3, CRCP, NIPBL, LEMD1, RFX7, FRS3, MORN5, BEND5, ETV3, ATP6V1G2-DDX39B, DARS1, CNTN1, LY6D, ZNF420, ELOVL1, NEU4, SP3, NTPCR, FNTA, NT5DC4, CYP4F2, EME1,
DOP1A, LAS1L, RAB39B, NMNAT1, WDR33, ST8SIA1, GDF11, AIRIM, MTARC1, UGT2A3, NRGN, ABCC5, TRIP13, SCAMP4, TTC4, ACBD7, BANP, VTCN1, CEL, AGPAT5, ADAM29, CSK, IKZF3, MMACHC, HNF4G,
IFI6, TINCR, ITGB2, GH2, BHLHE23, DPYSL2, FCER1A, C20orf96, CRYAB, NXPH4, PLIN2, GRIK2, SEC24C, NKX2-8, AIFM3, NCBP2L, MPHOSPH8, CHD8, CSRP2, MMP19, ZNF687, KPNB1, CRHR1, DESI1, SESN1,
SNCA, AP3M1, MRAS, ELAVL3, CWC22, ITGB4, PA2G4, PAEP, COPS5, NWD1, NKX6-2, ALG8, JSRP1, PTPN6, APBB2, CCT4, KCNG3, PHF6, DOC2B, ARL6IP6, AAAS, TBC1D22A, TMEM25, DNAJC25, ZMYM3,
LPP, FXYD3, FNTB, EFCAB8, FGD5, VARS1, ODAD3, GNB4, FXYD7, SYK, PRRX1, PPHLN1, TRMT11, CYP2S1, PARP12, ZNF445, MAN1A2, MED4, LHFPL5, CDCP2, RFTN1, RAB43, DUOXA1, MANBAL, NAPRT,
ELOVL3, GGACT, GPC1, HIC2, EIF3B, USP18, LBHD2, CLSPN, CD99, LRRC14B, COXFA4L3, MTRR, ZNF627, IGLV5-45, ZDHHC6, B3GNT5, PRDM13, TMEM132B, CSNK1G3, BRD2, CXCR3, SPDYC, NRROS, JAML, CSE1L,
MYL12B, PPP2CB, CHODL, CTNNAL1, NUP133, EHMT1, FAM228B, KCTD17, CHMP4A, CCDC171, RPL8, KDM5D, ARNT, AMFR, ASMTL, CDH16, SLC35A1, PPL, TMOD1, DR1, PSMC2, POTEF, NEBL, ATG4C, CGREF1,
FERRY3, SLC43A1, FGFR3, TSPAN17, SHISA6, LTA, PVALB, FOXJ2, GOLPH3L, TBX20, RHOF, SCNM1, UBA2, ITCH, LCE2A, SH2D3C, NRBF2, CR1, MRPL17, DEPDC7, CCK, CCNYL1, AS3MT, FBXO44, RO60,
CPLX2, SLC30A10, ZNF33A, ORAI1, UNC13B, CDH9, YIPF6, HCN1, NAA15, LYRM9, ORAI2, RORC, SDHD, NUDT4, TMEM41A, UBE2R2, POU2F2, TRIM34, SNX33, NPM3, PRRT3, ZNHIT6, STARD8, ZNF554, TRAF5,
PDGFRA, GPRIN2, MBTPS1, POLR2E, KPNA1, GARIN5B, UBE2I, MTFP1, RBM47, GLB1L2, SYTL1, FRAS1, SHCBP1, TMEM201, KLK8, DYNC1H1, RNF121, DDIT4L, TAF1A, VARS2, ETV6, SSRP1, NAALADL1, DMXL2, UNC5A,
SEC14L1, SULT1A1, HSPB7, DRC9, NPRL3, PPP4C, MCM4, RAB29, IL13RA1, ABCD4, DNAJC9, PPOX, COL12A1, TMEM42, NDUFB2, CCDC102B, EIF2S1, LAMP1, CH25H, TMEM170B, NHERF4, CYSTM1, KLHL8, NPAT, RMND5B,
GRM1, TMPO, SLC31A2, ZC3H6, ADGRE5, SCP2, USHBP1, NEU1, IQCK, COL2A1, DENND6B, HOXC9, CXCL1, ILK, TENM2, LBX2, NREP, TMEM215, MIP, IKBKE, EIF3G, MTRF1L, MDK, CHMP4C, WDR3,
IKBKB, KLHL17, FIRRM, EFHD1, LZTS3, UNC79, EN2, PREX1, NELFCD, NME5, TMEM14B, KCNA2, ITGB8, LENG8, LGI3, HPS4, TMEM51, RAI1, COPS6, DYNC2LI1, MTBP, KLK13, SLC39A3, ADCK2, KLF1,
TMEM272, AHSP, CALM2, FAH, TXNDC17, PDCD4, STAR, CHRM3, TMEM200A, P2RX5, WTAP, KCTD3, ZBTB2, RAC2, RACK1, PIGK, TRBV30, CASTOR3P, GINS1, ASB8, CALML3, FTO, HNRNPF, GPBP1L1, ZNF629,
PIR, UNC5C, C3orf70, ARVCF, OR6B1, RALA, CERCAM, NPC2, DELEC1, PPP1R3F, PEX39, BBS1, TAF9, PDLIM1, MSLNL, PANX1, BTAF1, SEC24D, CCM2, ZNF506, ERMAP, PDPK1, PLA2G15, INTU, DMRT3,
CNIH3, SIX5, ANKRD33B, CC2D2B, MGRN1, RAB8B, SAMHD1, NINJ1, TMEM204, HBG1, HAUS3, MRPS12, IFT25, ITIH2, SEC62, GRM7, MDH2, FABP3, RP2, SRPRB, TMEM233, TM6SF1, CYP2E1, TLN1, CUEDC2,
ZBTB7A, LPAR5, DEPDC5, NLRP1, ZZZ3, BRD4, ZNF284, KDELR1, S100A2, PIGC, SNRNP25, EIF4B, RNASEH2B, SOWAHA, GSTM4, CLIP3, COL19A1, TADA3, CNDP2, HSD17B1, LEFTY2, SAP18, PSMC3IP, ZBTB21, SYN3,
DCAF16, NEURL1B, IL24, SMC3, MED10, MTMR2, SLC35H1, EVI5, ARFGEF1, TGFB2, SMO, CHCHD3, FKBP8, FLYWCH2, ITGA6, TM9SF1, HBZ, ATP8B4, SRXN1, C1orf232, TSPYL2, SLC25A12, HMX3, LSM6, DNA2,
ABHD17C, FGF20, BNIP3, TTC23L, ANGPTL8, MAP1B, PARP14, L3MBTL3, ZP1, CGRRF1, CCDC127, ZNF680, CUL3, ABHD18, FDFT1, MFSD12, SFTPA2, ALDH5A1, PDHA1, CDKL4, PABPN1, WDR4, GYPC, TXLNA, IQSEC3,
SCUBE3, BCL11B, PPP2R2D, ZNF117, SFMBT2, MAP4K2, PIH1D1, DUSP3, CEP170, DDN, RAB2B, GEN1, FAM43A, RBM17, TSC22D4, DPEP3, SSU72, C8orf48, EXPH5, YIF1B, TMEM175, C3AR1, TMEM220, PPP2R3B, NDFIP1,
NOTCH3, TNFAIP2, PTPDC1, F2RL3, PEBP4, POLR2F, PCGF5, SPAG17, SLC8A2, NCBP2AS2, ARHGAP36, KCMF1, NTNG2, ARHGAP10, ALDH1A3, ZNF616, MTMR14, FASTKD5, RPS6KA3, ITPR2, PHKB, OGFRL1, CCNT2, CNTLN, SHC3,
APOOL, HERC4, ABCD3, BMPER, ZNF530, C9, TRIM22, EIF2AK2, PKP3, CENPQ, PRMT6, FXYD2, RPLP2, CDC50B, TMEM50A, BICRAL, ENDOG, SLC25A28, ZNFX1, TMEM219, BUD13, AHSG, C11orf68, MRPS6, RAB26,
TRAF3IP3, DKFZp434P228, TPT1, TUBG1, HSPA1L, TRHDE, ZSWIM5, PPP2R5D, DIP2B, FZD3, WIF1, PODN, CR1L, CIRBP, CPA6, TMEM256, DBN1, TMEM150A, SRSF10, RBM15B, CDC42EP3, RIN2, GID8, THRB, NPTN,
GFM2, MAEL, SMG5, IGLL5, LPGAT1, UBE2S, SBF1, RPL9, SERPINH1, CTPS2, PRKCG, PARD6A, SLC25A30, KCTD15, PTDSS1, LIN28B, GRIA1, GEMIN8, PALLD, PITPNB, PTDSS2, TMEM191C, SLC39A2, STMP1, DPP6,
AGMAT, ELF3, COX6B2, ZDHHC3, CALCR, CLEC19A, ZHX1-C8orf76, FAM221A, ARK2N, TPD52, PBX4, RPN2, KCTD13, HUNK, SH3TC2, MYO6, ZFY, IFITM3, RPS6KA6, DPP4, NUDT8, MTM1, NIPAL2, LIPT1, PCNA,
IKBKG, HNF1A, BBOX1, GGNBP2, YRDC, SPON1, DENND1B, IMMP2L, TERF2IP, ANKH, PFDN1, INSIG2, NR4A1, FXYD5, IL10, UGT2B10, SMARCA5, DLG3, CEBPZOS, DISP1, RXFP4, TGFBI, CERS6, FAM3B, SMIM5,
DNAJC30, TMEM17, DDX54, SIGMAR1, ICAM5, MCRIP2, HACL1, AURKAIP1, EZH1, ARL6IP5, CRKL, PIP5K1C, SEC61B, CD82, PARP16, SLX4, B3GNT9, MLLT10, TCF12, ELK3, IRF8, NTN4, ARFIP1, HOXA6, NPY2R,
CRK, ZDHHC11B, BMP2K, STMN3, NDUFS7, SLC25A46, GRM8, EDN3, CBX1, COL1A2, HEATR3, PCP4, TRIM3, EPB41L4A, NALF1, DLX6, EIF5, TEF, AK4, RNF141, FBLN7, LEPROTL1, PRRT4, ZCWPW1, CHST2,
NDUFV2, SPATA33, RELL2, ANKRD36C, KMT2A, P2RX3, NME6, PHAX, DDHD1, FTL, ATE1, ERBB3, GCM2, PLEKHF2, CCDC9B, GASK1A, USP9X, CCDC9, NDUFB8, RBPMS2, NMI, FOXC1, TMEM178B, BHMT, TCF20,
C19orf44, GLIS1, KCTD2, PRKAA1, FAM193B, AP5B1, DCTPP1, FERMT1, CNTROB, DNAI1, VPS37D, KRTAP10-6, FBLL1, ARLN, ADNP2, KIAA1586, DMXL1, FIS1, ANKS1A, MOCOS, DELE1, EAF2, SBF2, SALL3, ZIC5,
LARGE2, PNPLA7, CXXC4, RPRD1A, ALKAL1, ZNF564, NPR2, TTBK2, IPO5, YPEL4, RAB21, GLP2R, TMEM147, UBE2L6, MTA1, BRCA2, TMEM139, EPB41L5, KDM4C, PSMA7, DACH2, ADAMTS16, TMEM235, MAN2B1, SLC6A14,
NCMAP, CAVIN3, ACAD9, GSTP1, PCED1A, WDR70, USP1, METTL23, UTP11, DYNC2H1, HHEX, PEX26, DCUN1D5, LRRC4B, USP47, CHAC1, BCL6, GAB2, SAP30, CETN3, ZNF682, WDHD1, CHST1, PEDS1-UBE2V1, NUP88,
OR2F1, CCDC40, MALRD1, COXFA4L2, SMARCD1, CCT6B, NSUN3, RASGRP1, RXRB, TMEM101, PATJ, KCTD6, TMEM203, GRAP2, CPOX, RPL34, USP40, RPRML, SACM1L, AZI2, BLVRB, FRMPD4, ZNF165, VPS9D1, IFT140,
MUC5AC, COX7A2L, EPHX3, OR51D1, TMEM62, TYROBP, ATP5MG, SMU1, FOXH1, RXFP3, ANTXR1, EP400P1, NRAS, LYAR, ZNF764, PSKH1, TMEM64, SUMO1, APBA2, MRPS7, ZMIZ1, PAXBP1, PAQR9, SLTM, TRAPPC11,
CLIP4, SHF, NDUFAF6, PXYLP1, KCNE5, SARS1, SERPINA5, UBA3, PTPRA, GREB1L, MME, COL4A1, VAX2, MOV10L1, MPI, ZC3H11D, SMYD3, DPYSL4, MCOLN2, CHST6, C6orf118, CARD9, TUBB4B, CETN2, STOX1,
LRRFIP2, ZNF468, HINT2, ARHGEF15, CYSLTR1, CPNE7, NR2F1, SLFN12, NEIL2, COX5B, PRKD1, S1PR5, GREM1, TBXT, GNB5, MTRF1, ATP5PB, SHROOM3, PTP4A3, LMTK1, SSC4D, SLC25A19, POLR1H, MOCS2, SMIM24,
STXBP2, RPS3A, ELF4, TNFSF15, EPOR, EIF3J, CDK5RAP3, MTOR, PCDHB8, CD2BP2, ZNF487, USP38, CACNG7, ABCF3, TARBP1, GPR35, CGN, CFAP251, BCAS2, CEP15, PLEK2, CCDC106, CDC25C, NEU3, ZNF736,
JRK, RUNDC3A, GRPEL2, ACSL6, SCAF11, HNRNPA0, SHD, ZNF581, FAM131C, PRSS8, CNR1, KIFC2, CLN5, ZNF711, MMADHC, SLC35D3, ZNF426, ZNF136, LYPLAL1, NOSTRIN, TMEM178A, ARID1B, MGST3, HIGD1A, PUDP,
MYBL1, IKZF5, NAGPA, TRAC, SKP2, DOK4, CSDE1, WASF2, ABHD2, FXYD6, ZC3H8, CCDC163, SLC16A2, ABCB4, MRPS25, GDA, IFTAP, ABAT, UNCX, OTX2, KCNC3, POU3F1, OPA1, CAMTA1, DCDC2C,
ATG10, CEP83, ODF2L, ZNF283, SPACA4, NAALADL2, TNKS2, PIM3, PIEZO2, LATS1, NOPCHAP1, DCAF10, TACC3, REST, PSMD14, ZNF879, GMFB, BDH2, PFN3, FRMD3, GPR183, RAB1B, SHROOM4, LENG1, SCAF8,
RPA1, TRGV8, ACOT4, CARF, DAO, SAXO1, SMAD3, SMIM10L2A, NSA2, DIPK2A, TASOR, NHSL3, COQ8A, TRPV6, FBXO7, KLF3, BTBD19, MNAT1, PRPF4, TIGD4, ZNF511, EPHX2, JAKMIP3, XXYLT1, MATN1,
SCAND3, ZFAND1, DNAJB4, SYNRG, MAP3K14, SHISAL2A, ANKRD62, NOD2, CDH4, EXO5, AMN, QRFPR, SNX31, MLLT1, TDG, RHOA, CCNJL, AHNAK, CDC23, ZNF282, SPTSSA, EXOC3L1, GPN3, GPCPD1, SMIM39,
C5orf15, ADAM28, TMCO4, PRAM1, ZNF789, SIGLEC6, GUCD1, IGF1R, PTGDR, ITGAE, SRCIN1, ANGPTL2, NOS1AP, LETMD1, ITM2B, HNF4A, MAP9, KRT4, HMGCS1, RBIS, BBIP1, CHST3, ZNF385D, MAP4, SLC40A1,
NOC2L, EYA2, CBX8, PKN2, FXN, CLIC4, ATF6, USP2, CKAP2L, FAM53B, STAT2, RAB22A, CCR10, CLXN, ZNF251, TMEM68, IFT70A, CUL4A, DBNDD2, KRR1, TMEM114, SLC33A1, EIF3D, RPL4, KAZN,
SLC35C1, ERC1, KCNIP3, KIF21B, KMT2D, MOK, RAD51AP1, LONRF2, HOMER1, TLCD1, ANKLE2, MKRN2, SGPL1, TUBB2B, PRDX6, CHEK1, VASN, LMO2, RCOR1, NFKBIZ, FLT3, MIOX, CCDC78, NCOA5, CTIF,
C19orf48P, ATP1A1, CCDC102A, GRPEL1, USP36, DAZAP2, PSME4, EMC4, CLCNKA, PNO1, AKAP11, AHDC1, PRDM12, CDK18, SETD3, ASGR1, WDR47, CARD19, CLOCK, PTGS2, CKAP2, RASA3, CCDC63, MFAP4, PRKCSH,
GPX3, POLR3H, ZBTB3, CEP128, CFAP20DC, TRAM1, SLC25A13, LINGO1, EDARADD, CBLN1, GNPTAB, PRSS50, KIF13B, WDR90, NUF2, CDA, ELAVL1, PRRG2, GGH, ARPC4, DNAAF3, GALNT12, FHIT, SCUBE2, SGTB,
TP53, ARHGEF33, CD8B2, ECI2, RSL1D1, ZNF571, CCDC27, NRM, SAA4, RPP25, APOL6, VNN3P, TM4SF19, ADCY2, EDIL3, FSTL5, MTERF4, HSD11B1L, HDDC3, TRNP1, NRF1, ASIC1, PPP1R15A, KCNJ6, ZNF689,
PSRC1, SLC7A10, RAMAC, CYP2R1, MAPKAPK5, MXRA5, TMEFF1, RPS13, UBL5, EMID1, CLEC2L, ITPKB, MDGA1, CIAO1, NGRN, C3orf86P, SELENOM, RTL6, NSL1, LHFPL3, C19orf67, LEAP2, MDS2, CFDP1, ARHGAP27,
LXN, CHP2, UBXN11, RASGEF1A, PNPLA8, CTU1, RFX4, HOMEZ, EIF4EBP2, CEBPG, DHX37, ACLY, ETFBKMT, FZD2, MTA2, WRNIP1, CIAO3, ZNF106, RNF220, ANK3, SIMC1, DOP1B, SPCS3, DHRS12, DENND2D,
CFAP90, YKT6, ACP1, PPP2CA, RPEL1, MTLN, COL11A1, SLC41A3, PANK1, MT-ATP6, ZNF788P, TBP, PIGP, ADCYAP1, GDPGP1, TEX46, CHST9, IRAK1, PPIH, TRIM6, SLC23A1, GBA2, PCMTD1, SLITRK1, RGCC,
SPAG4, GABARAPL2, C10orf90, CRIP1, ZC3H3, SLC16A7, CLTB, PLK5, ABCA13, DBP, UAP1L1, INTS9, INTS13, EDN2, TRAIP, PNMA8C, PIPOX, FUCA1, SP140L, RNF181, TPM4, STXBP4, ADH5, TMEM95, G0S2,
TMEM86B, FAM218A, ZNF44, ZNF425, PPFIBP1, SYNM, ARPC1A, ZNF565, KCND3, C22orf23, REXO5, PCOLCE, RIPK1, GTF2IRD1, HIPK3, ATP6V1E2, AHNAK2, PPP2R5B, DLK2, IGLV8-61, KLK6, CDH7, CDK5RAP2, DYDC1, GON4L,
GUCY1B1, SOAT2, ANKRD35, SLC29A4, POLR2H, TMEM181, OSBPL5, IRF1, INO80, CDAN1, ZNF146, ITPK1, KCNAB2, MTHFSD, SLBP, PDZD7, OOSP2, SNF8, JPH1, ABHD15, FSBP, ATP5PO, BTBD6, SLC67A2, FBXO39,
SOX12, LETM2, AFG2B, IFT22, LPIN1, KCTD18, UGT3A2, MAP4K1, DSTYK, MOGAT3, CALHM2, ADRA1B, IFI44L, KRTAP5-10, EPHX1, PDK3, C1QL2, TMEM126B, NFE2L2, GXYLT1, DAPK3, DBR1, METTL2A, SPO11, EIF4E2,
SEPTIN10, PTPRD, MMAB, SEMA3E, NEK5, PIP4P2, MARF1, ZBED5, SOX14, RGS17, KIF7, RASGRP3, MINDY4B, DNMT3B, PPA2, GAS2L1, LPCAT4, PLPP5, ONECUT3, ZNF713, TMED5, PPP1CC, EIF5B, GAL3ST1, CCDC137,
GTF2IRD2B, SENP8, KRAS, CELF6, TRAP1, CHCHD4, B4GALT3, PDE4D, SH2D4B, WBP1L, ALDH18A1, S1PR2, SKIC2, VWA3A, HPCAL1, MFSD1, NLGN3, FBP1, PSEN2, UCHL1, A4GALT, TMEM120A, NCAPD2, TTC13, LNP1,
RABAC1, SMAGP, CDC20, SUCO, POLR2L, PIP5K1B, DNAAF11, PGBD4, TBK1, MRPL53, KCNJ9, SLC50A1, LTK, GUK1, SF3B3, CATSPERH, SOX2, ZNF773, ULK1, TLR5, CACNA1S, SCNN1B, AK6, CCDC34, LDB2,
CRTC2, MTMR9, PPRC1, NUFIP2, KHDRBS2, CDS1, TCP10L, USP3, LHFPL4, FAM50B, MPO, CLDN11, CIAO2A, C2orf81, PPWD1, SEMA3C, ALG2, TAF9B, LARS2, IFFO2, DEPP1, PCK2, MSANTD4, EBI3, ENPP7,
ASIC2, TOR2A, PAIP2B, SORBS3, P2RY6, TRIQK, NUDCD1, ATPAF1, MED25, MON1B, GABRQ, CD276, DNAJB12, ACIN1, CRTC3, DDX25, FKSG62, SLC35A5, N4BP1, ISY1, UBXN7, SNCG, CNGA4, P2RX7, TNFRSF21,
MRPL11, HNRNPM, PCNX3, KIF5B, SLC39A4, AP3B1, NPNT, RNF150, DKC1, IDE, PRR12, ZNF781, PPME1, ORC1, PANX2, DMKN, DNAAF10, PRR19, TAOK1, PPM1F, LHB, SGMS2, RBM3, RASGEF1B, AP3B2,
SMYD5, FREM3, TAF5L, YJU2B, SIRT3, PRPF38A, GPR143, ZNF500, SBNO1, RBM14, UBB, ANKMY1, CSNK2B, RHOQ, KATNIP, GAS2L2, GTF3A, REEP1, GRB7, APBA3, ACSS2, NFXL1, FIZ1, ZFR2, PTPRG,
PPP3CC, GPR37, PRPSAP2, ZNF132, ARG2, TMEM54, ZNF579, NKX2-2, TMTC3, KIF1B, MTREX, CCND1, ATP4A, NT5DC2, BNIP2, XPNPEP3, RCN1, APOBEC3D, UNC93B1, CAMK2G, INSR, WDR25, RAB3D, CYTH1, RNF4,
TIMM50, TYMS, ZDHHC17, RASGRP2, MCM7, H2BC5, DLGAP2, KCNQ3, CST9, DNAJC11, EID3, PIK3IP1, PAMR1, TNFSF14, AMER1, IKZF1, CEP78, INO80D, MALL, HSD17B11, KXD1, PTGR2, PRSS21, GSDMD, ENTREP2,
DYNLT1, PCDH8, HAL, CABYR, ALYREF, PTPN18, CHGB, RPL12, AIF1L, KCNE3, TFPT, UBE2W, PPIL4, HYLS1, SRSF4, ARRB2, MANSC4, PAFAH1B2, ZNF335, EHD1, KRTAP12-1, CTPS1, ANAPC5, STK38, PNLIPRP2,
DAND5, CEP43, SIK3, TIMM13, HOMER3, ZNF286A, PRR13, ZFP91, INVS, ENC1, SFTA3, DISC1, PRELID3B, AXIN2, COIL, RBMS3, SFT2D1, MOG, GRIP1, SAXO4, ZNF681, FAM76B, PLXNB1, SEMA4D, CMTM8,
FLVCR2, TMEM35B, SLC25A6, C6orf47, TRDJ1, MAP3K21, TPR, CPLANE1, CEACAM7, IPMK, CASD1, SLC4A7, MAP3K5, PPIB, NRN1L, CAP2, CLTC, IKZF4, NUDT7, C2CD2L, SAFB2, LCN10, NOXO1, RPS6KA2, MISP,
CEACAM8, HPX, SLC25A11, EIF3H, GLYR1, ITSN2, ZNF556, TEX48, IGSF8, RITA1, CTSC, TUBGCP3, EPHB6, GIN1, IYD, CSH1, ZSWIM3, PDIA6, BTF3, MON1A, ROBO3, SERTAD1, PCDHB9, RCN2, FAM131B,
PIP4K2C, SLC11A2, SAMD4A, DMBX1, CALCOCO2, FBXO9, TCFL5, C19orf25, NGDN, SNX29, KLHL26, RILPL2, GPN2, CCDC97, FIP1L1, TEX44, VPS50, LHX6, P2RY2, KLHL40, TMEM230, SELENOK, RRP36, SH2B3, KCNJ5,
RIF1, KIF19, TOP2A, IRGQ, KIF21A, GSDMB, SPRING, RBM4B, COLEC11, TBX10, EMC8, MRPS18A, NR5A2, ZNF703, BCAT2, FARSB, SIRT4, MCM2, MID1, H2AC6, ABCG4, EPN3, ZNF597, KIAA0930, CDK14,
UTP23, MYORG, UBE2Q1, PUS10, DEPTOR, VGF, RANBP9, MEOX2, TSPAN6, MRPL15, CEP85, C6orf132, EPB41, PHETA1, TRIM54, TMEM161A, NAP1L4, ZFHX2, RASA2, FBXO31, ARF6, PIGBOS1, AAGAB, SMG9, KCTD9,
ADORA1, PAF1, LINS1, PPIA, FUCA2, SLC17A1, TREX2, FANCL, TPPP, APOBEC3C, RIMBP3, GORASP1, MAGEA12, FHIP1B, DDX27, BCL9L, BRINP2, SPNS2, COL4A4, CCDC88B, ATP5F1E, EGLN3, CHCHD10, PRMT7, ERFE,
STRIP1, PXDC1, KCNK2, GARIN3, CD59, SMIM10, CCDC188, MARCHF5, ATP13A3, PSPH, JUP, C2orf42, ZFP41, RASSF3, ERI2, TTC12, C2orf15, UBE2V2, POU4F2, TCHP, CDC123, ZNF431, VPS13C, GRTP1, PHYHIP,
RACGAP1, PLD2, SLC25A5, CCDC88A, ATP6AP1L, MZB1, BICD1, SEMA4B, FRRS1, NRG3, ALG12, BACE1, ID4, BROX, RINL, FGF16, RCC1, RENBP, RFFL, DIABLO, RRAS, MARK4, CTSL, SLC6A1, GBA1,
TAGLN2, CHRNA5, RPA2, LRRC75B, FGFR1OP2, RBFOX3, CFAP418, DUSP22, VASH2, EVI5L, UNK, GRIFIN, ABL2, CYBC1, SORD, ZC2HC1A, DUSP5, MARVELD3, MCMDC2, DFFA, CPTP, UHMK1, AGAP1, NEURL2, STX16-NPEPL1,
RRP12, VIP, RNF19B, AGGF1, NOP58, UGT2B11, PDZRN4, DDX31, CYP4F12, COG4, ABI1, SCAMP5, UBXN6, TMEM123, TREH, MNX1, IL5, SLC38A12, SDF2L1, KIAA0753, TPRG1, PFDN4, FGD4, ARNT2, ANKRD23,
ATG4A, LRP3, PDAP1, CNOT7, VAPB, RBM8A, AFMID, HS3ST1, SGSM1, MRPL57, NOL6, ARMCX2, BNIP1, MICOS10-NBL1, RTP1, ACTR8, TRBV13, RASA4, ADAMTSL4, CDYL, CLVS2, PROSER3, LARGE1, GALR2, ANKRD12,
DOCK9, NOB1, FAM120B, SAPCD2, ZFYVE28, NDUFS6, GSG1L, GALNT7, RAB12, TSPOAP1, GATB, ALDH3A2, MYL6B, NAALAD2, C6orf163, C8orf34, PNISR, METTL18, CLIC5, TLR9, ZNF724, ZSCAN12, PRDM4, EFNA3, TSLIG3B,
PHF21A, SP2, ADCY6, AAMP, EXOSC5, EPS8L2, ASB13, DOC2A, ABHD5, UBQLN1, PPP2R2C, C22orf46P, SLC25A44, EGR4, BRAT1, SRRM1, DEPDC4, KIF2C, PAIP1, SOX5, B3GNT7, SVIL, DUSP13B, ZNF582, PDP2,
MSH3, CLGN, RPL38, NOSIP, TMEM100, NIPSNAP3B, ANKRD20A8P, CARD8, OTUD5, SSBP3, RGL1, FAM149A, MALT1, YARS2, MFSD6, SLC30A4, DDI2, SLC15A4, B4GALT6, WDR53, ZNF133, AZGP1, BUB1B, ADGRV1, SIRT5,
ZBTB9, KLC4, CAPG, LGALS4, H2AC7, SERTM1, MYL6, SLC1A6, DUSP10, HBE1, HPN, KICS2, IL22RA1, TXNIP, MARCHF8, PRMT2, PPIE, IFNAR1, RBM12, SLC46A2, SFRP2, ZNF219, DNAAF1, TK1, CSNK2A2,
TRIM2, MYOD1, DENND1C, EGR1, SMPD2, COMMD10, ING2, PSCA, TMEM225B, NDE1, HNF1B, DNAH1, ADPRS, CEP57, UQCC1, PCSK4, ZNF557, MYPOP, TSPAN16, ZBBX, PRMT1, MTMR7, FOXA2, EMILIN2, SLC68A1,
CRLF1, SIK2, STAP2, GRK3, PLEKHH2, KLF10, CCDC85B, TOX4, ENTPD4, USP49, TOR1AIP2, CARD14, EPHA1, COX18, RRAGC, TMEM260, PPP1R16A, INSM2, MED23, KARS1, SYT12, AMMECR1L, TESC, PRSS23, MMP10,
TNNT2, MRPL38, CCNG1, PGRMC2, TRIM47, SUPT7L, TIGAR, ERCC1, PDK1, TLL2, ALDH1B1, MRPS30, ETFB, CXCL6, CNGB1, RNF212B, CSF3R, GABRB3, NRL, ARSJ, NAPA, ADRA2B, FECH, AMOTL1, FEM1C,
AMBP, CCDC22, TAFA2, TRAPPC9, SPNS1, NCBP2, ALDH6A1, CRB1, WDTC1, CHRDL2, MYRF, CEP162, MAP1LC3B, TAX1BP1, BTG4, SPIN3, HCK, SUSD4, USP45, LY75, STIM2, SEMA7A, DPP10, SERPINA11, PJA1,
ZBED4, ANKEF1, CALM3, ACTR10, NDEL1, SHE, REEP4, GGCX, ZNF593, MTF1, DIDO1, FKBP11, SCYL2, CNPY2, MRPL19, GSR, C2orf68, CCSER2, IL16, RNF151, OPTN, ZNF668, RRS1, TMIGD3, ZNF488,
KPNA2, MTFMT, HNRNPC, ZNF134, GTPBP4, RNF14, CADM4, CACNA1C, POFUT2, TTC21B, SLC1A1, ZNF619, CASP14, CDIN1, DUT, SCNN1A, CGNL1, ANPEP, RIPOR1, HYCC2, TUB, PEX11G, PAWR, CDKL1, MROH5,
FAR1, MADCAM1, ADCK1, ZDHHC5, HCAR1, TRABD, POU4F3, NR2F6, NIFK, GMPR, GTF2F1, MTUS2, PNMA8A, CLHC1, DDX18, PKM, PACSIN2, C10orf143, PBX3, CEP41, TBCB, SGK2, VPS33B, OTOP2, MARCHF1,
CACNA2D4, SLC12A9, NSUN6, TRAPPC4, CFAP157, PLPBP, EFHB, HEXB, RPE, ALKBH2, ST8SIA5, PALM3, ZNF519, OBSL1, C14orf39, ZDHHC16, CWF19L1, TP53INP1, MAPRE3, GSTA4, FCRLB, SRSF6, CHTF8, RIGI, EPHA2,
CEP112, RNF128, SYNJ1, PEBP1, PTGS1, SNURF, CTNND1, CPSF4, IL18RAP, CD19, MYL3, ARPC2, TEX2, RAP2C, MPDZ, PHLDA3, CSMD1, FGF3, ASXL3, ZNF34, SCML2, TMEM63C, SNUPN, ANKHD1-EIF4EBP3, GSN,
TTC31, TFG, EP300, IQGAP1, REV3L, ATP6AP2, OVCA2, PCSK1, TFRC, LPXN, EGR2, APOL3, FGF12, BBS5, SPTBN4, SCAMP3, FAM184A, HSPA14, ZNF543, PDZD8, ZNF449, RXRG, KLF4, CGB7, IGLV4-3,
ZIM2, PAK5, NEMF, C4orf46, RAB15, FOXRED2, KCNA6, GALR1, KCNB2, PTGIS, SOCS2, DYNC1I1, CLMP, SLC66A1, MTG1, SPCS1, CRISPLD1, PGR, CENATAC, NUDT10, MAP3K1, CTRL, NAPSA, SMIM15, COL8A2,
POU6F2, TSPAN10, ZNF546, TTF1, CNKSR1, EEIG2, COX14, SLC25A37, BBX, RASA4B, PLD5, WHAMM, CENPT, SEL1L, DCAF1, TSPAN2, TSPAN7, VCAN, BARHL1, C11orf52, TAFA4, BORCS7-ASMT, ANGEL2, OGA, KRT5,
FZD8, ATP5F1B, BOLA1, ULK3, TMED1, OLFM1, DDX5, TRPC4AP, FAM13A, EXOC2, RPS5, MTERF1, HSD17B14, CIMIP2B, TSTD1, TRAPPC8, PRICKLE3, PLEKHM3, MEIG1, SLC7A2, CEP97, RPS19, LGALS2, TMEM44, DPY19L3,
MAP2K2, TMEM18, CAPN14, RPS27, SYT14, ARHGAP9, FHOD1, SLC31A1, AP3M2, FGD2, ADSS1, UBL4B, RARG, SCRT2, EIF1B, C5AR2, ANAPC15, ZNF793, TERF2, DPEP2, HSPG2, NICOL1, TDP1, IGSF21, SARAF,
AVPR1A, ATXN7L2, GOLGA7, ERI1, PEG3, CAPN10, AMPD3, GABRP, LTAP1, NEDD1, LHX9, GOLPH3, TAF1, NOL11, CYP24A1, CA13, GINS3, STAG2, ITFG2, EML5, ATP5F1A, DZANK1, RASSF4, RFXAP, RRP8,
HIF3A, PIGU, ZC3H4, VTI1A, MIEN1, GALNT16, HSD17B6, PHF11, SUPT16H, RCHY1, MED6, CYP11A1, ACTB, ATP8A1, CRTC1, TENT5A, AK7, HSF1, TUSC3, SLC17A6, LIN7B, KLF11, LIMD2, GOT1, EPSTI1,
RAB11B, ELK1, TRBJ2-7, MPG, ETV1, R3HDM2, PHF20L1, PAPOLA, KIAA1328, DUSP14, SOCS7, AHI1, DNM3, STIP1, PTAFR, HASPIN, EHD4, RFX6, TXNRD1, RPL29, CCDC197, SNAPIN, SCX, SLC22A2, GNAI1
